regulation of DNA biosynthetic process
Homo sapiens, miEAA, miRPathDB GO Biological process mature

microRNAs (29):
- hsa-miR-101-3p
- hsa-miR-125b-1-3p
- hsa-miR-130a-3p
- hsa-miR-134-5p
- hsa-miR-135a-5p
- hsa-miR-148a-3p
- hsa-miR-150-3p
- hsa-miR-152-3p
- hsa-miR-184
- hsa-miR-186-5p
- hsa-miR-1909-3p
- hsa-miR-196b-3p
- hsa-miR-199a-3p
- hsa-miR-200a-3p
- hsa-miR-214-3p
- hsa-miR-221-3p
- hsa-miR-222-3p
- hsa-miR-3118
- hsa-miR-34a-3p
- hsa-miR-378a-3p
- hsa-miR-451a
- hsa-miR-5003-5p
- hsa-miR-505-5p
- hsa-miR-517c-3p
- hsa-miR-550a-3p
- hsa-miR-572
- hsa-miR-6722-3p
- hsa-miR-7-1-3p
- hsa-miR-92a-3p
